# fatty acid elongation, monounsaturated fatty acid (GO:0034625)

Organism: Caenorhabditis elegans
Source: WormEnrichr library GO Biological Process 2018
Set type: genes annotated to a Gene Ontology biological process

Genes (9):
elo-1, elo-2, elo-3, elo-4, elo-5, elo-6, elo-7, elo-8, elo-9
